WIPI1
Homo sapiens, miEAA, NPInter mature

microRNAs (4):
- hsa-miR-6504-3p
- hsa-miR-3064-3p
- hsa-miR-129-5p
- hsa-miR-149-3p
